Organism: Homo sapiens
Source: Enrichr library ARCHS4 TFs Coexp
Set type: genes whose expression correlates most with the named gene across public RNA-seq samples
Resource: http://amp.pharm.mssm.edu/archs4

Genes (299):
PRDX4, GUCY2C, SPINK4, SELENOP, AKR7A3, SLC7A9, MS4A10, ACAA2, EXPH5, AMN, BPIFA2, FABP1, FAM3B, TMEM141, SYAP1, RBBP7, PRR15L, CDX1, S100A10, LEAP2, EPHX2, TM6SF2, FMO5, LGALS2, PLEKHH2,
NR1H4, PBLD, CDHR2, SLC52A3, FMO1, GPA33, BCAR1, BCAT2, SUCLG1, ARSL, MEP1B, USH1C, CGN, ERICH4, PLEKHG6, PKP2, OAT, CHST4, KRT20, AKR1D1, FATE1, TMEM120A, FGG, HNF4G, SOWAHA,
RP1-206D15.5, PRND, GATA6, TMEM41A, PITX2, PHGR1, WNT6, KAZALD1, TDP2, RP11-231N9.1, REG4, IHH, TPRN, ZG16, TRIM50, CDX2, URAD, SI, BTNL3, APOA1, ZNF826P, TLDC2, GSTA1, HMGCS2, FGB,
PLCB3, ENTPD8, TCEA3, SLC13A2, XPNPEP2, SESN1, PRSS35, PLAC1, MATR3, ARHGEF16, HKDC1, ANO9, NR1I2, TM4SF20, NRK, HNF1B, MUC2, MISP, SMIM1, C3orf85, CYP4F12, SLC15A1, REG3A, MYO1A, ANPEP,
PLS1, CORO2A, MICALL2, SLC1A1, RASL12, AGPAT2, CLDN19, TVP23A, CTSV, CREB3L3, HEPH, RP11-903H12.5, AFP, SLC3A1, S100A16, S100A14, CAPN5, HSD11B2, LRRC19, RNF215, HHLA2, CHCHD2P7, SLC30A10, CES2, NLRP6,
CNDP2, DPP4, SLC39A5, UGT2B17, TFF3, TMEM225, FHOD3, PTPRH, KHK, DPEP1, SDCBP2, CDC42EP5, HGD, ITLN2, FUT3, TBX20, MEP1A, DDC, PCK2, ABCG2, GATM, OLFM4, INAVA, SERPINA5, CTSE,
CPN1, TMIGD1, BTNL8, CLRN3, ISX, DCP1B, CAMSAP3, UNC93A, RP11-77K12.7, ITLN1, RP1-102G20.4, CITED1, INHA, PDZK1, RBP2, KARS1P2, HDHD3, PPP1R14D, DGAT1, AMHR2, RAB17, LGALS4, INHBB, GUCA2B, TRPC5OS,
ACE2, CIDEB, RP11-407N17.3, VTN, MGAM, TRIM15, MUC3A, FHDC1, CUBN, GUCA2A, PRSS8, ENPEP, DEFA6, SLC23A1, MYO5B, MYH6, VIL1, ASH2L, PDHA1, CYP2C18, AC007325.2, TMEM92, PLA2G12B, UCMA, MMP15,
IFNA20P, DHRS11, CCL25, TXNRD3, HSD17B11, FCGBP, GIPC2, TMEM82, NAT2, SLC6A19, LCT, APOA4, SULT1A2, ADAMDEC1, RP5-862P8.2, DEFA5, CDH17, PLXNC1, CLDN7, CDHR5, SLC51B, C11orf86, GSTA2, SLC17A4, CYP4F2,
LGR4, MTTP, CCL15-CCL14, FABP2, PYY, CPO, MOGAT2, MUC17, ACY1, UGT2A3, AOC1, PLB1, ACE, PTGR1, S100A13, CLDN15, COL2A1, TMEM54, EPCAM, B3GALT5, PRR15, SLC5A9, AXDND1, CHP2, ADGRG7,
DMBT1, FABP6, SMIM24, CCDC68, TSPAN8, ACSL5, SLC10A2, ENPP7, APOA2, LRRC66, HNF4A, TMEM253, C1orf115, APOBEC1, PLA2G2A, SMLR1, GNA11, UGT2B11, SLC5A1, EPS8L3, SLC7A7, KCNJ13, PEPD, C1QTNF12, REEP6,
CBLC, C17orf78, MAOA, SERPINF1, BAIAP2L2, GBA3, PRAP1, CRB3, LAMB1, CCS, MUC13, ST6GALNAC1, NAALADL1, TMEM37, MS4A18, SLC5A12, ALDOB, RNF128, SOAT2, UNC5CL, CLCA1, KCNK5, RNASE4, NHERF4

Gene list: GATA5 human tf ARCHS4 coexpression
